cellular response to hypoxia
Mus musculus, miEAA, miRPathDB GO Biological process mature

microRNAs (7):
- mmu-miR-151-5p
- mmu-miR-1936
- mmu-miR-3074-2-3p
- mmu-miR-509-5p
- mmu-miR-5110
- mmu-miR-697
- mmu-miR-713
